rRNA processing in the nucleus and cytosol
Rattus norvegicus, Reactome, Enrichment Map gene sets

Identifier: 10186627
Note: members projected from human orthologs

Genes (183):
Rps18, Rpl10a, Exosc1, Csnk1d, Utp15, Rpp14, Rpl24, Snu13, Wdr36, Rps7, Isg20l2, Rps21, Rpl5, Xrn2, Rpl18a, Bud23, Exosc5, Rps28, Rps26-ps13, Csnk1e, Rpl36l3, Rps27a, Rps17, Rpl7a, Rpl39,
Rpl30, AABR07060610.1, Rps6, Nol6, Mtrex, LOC100910714, Rcl1, Rpl36al1, Rpl10, Imp4, Rpl10l, Rps24, Rpp25, Rpl38, Rps13, Utp20, Rps26, Rps20, Rpl17, Rpl27, Rps15, Rpl37, Senp3, Rpl7, Rplp2,
Nip7, Rrp7a, Rps4x, Utp25, Rps14, Gnl3, Mphosph10, Rplp1, Rps12l8, Exosc8, Tsr1, Rpp30, Dhx37, Rpl19, Exosc4, Wdr3, Las1l, Rps25, Rpl15, C1d, Rps27, Rpl22, Rpl28, Rpl26, Rps8,
Rps19, Rpl29, Rpl12, Exosc6, Rpl3l, Rpl14, Riok2, Wdr18, Nucleolin, Rpl9l2, Utp4, Pwp2, Utp18, Rpl4, Pdcd11, Rrp36, Utp3, Rps5, Rpl11, Rps9, Rpl27al3, Dcaf13, Rpl12l2, Emg1, Nol11,
Utp6, Rps10, Rpl12-ps2, Tbl3, LOC134480579, Ddx52, Ddx49, Rps27l, Ddx47, Rpl35al8, Rpsa, Exosc3, Pes1, Rpl18, Wdr75, Fau, Wdr12, Rpl34, Rrp9, Nop14, Rpl9, Wdr46, Ftsj3, Pelp1, Rpl23,
Rps3a, Rps23, Rpl6, Rpl32, Rpp38, Rps16, Rpl8, Rpl36a, Rps3, Utp14a, Rps4x-ps13, Rplp0, Tex10, Rps29, Rpl23al1, Riok3, Rpl27a, Exosc10, Exosc7, Nol9, Utp11, AABR07029195.1, Rps2, Mphosph6, Rpl13a,
Rpl13, Bop1, Rpp40, Krr1, Eri1, LOC102551819, Ddx21, Rpl35, Rps15a, Ltv1, Rps11, Nop58, ENSRNOG00000068086, Nop56, Nob1, Pno1, Noc4l, LOC120093247, Bms1, Riok1, Bysl, Dis3, LOC120097744, Exosc2, Wdr43,
Ubbl1, Rpl31, Rpl3, Fbl, Rpl39l1, Fcf1, Rpl22l1, Exosc9
